# hsa-miR-3186-5p

Organism: Homo sapiens
Source: Harmonizome dataset TargetScan Predicted Conserved microRNA Targets
Set type: microRNA
Association: target gene-microRNA associations predicted using conserved miRNA seed sequences
Measurement: association by computational motif search

Genes (8):
- EBF3 (EBF transcription factor 3)
- RC3H1 (ring finger and CCCH-type domains 1)
- PHC2 (polyhomeotic homolog 2)
- SIRPA (signal regulatory protein alpha)
- ARK2C (arkadia (RNF111) C-terminal like ring finger ubiquitin ligase 2C)
- ACVRL1 (activin A receptor like type 1)
- CNIH2 (cornichon family AMPA receptor auxiliary protein 2)
- RTN2 (reticulon 2)

Link: http://www.targetscan.org/cgi-bin/targetscan/vert_70/targetscan.cgi?mirg=hsa-miR-3186-5p
